Structure: shoulder joint primordium
Species: Mus musculus
Database: Alliance of Genome Resources curated wild-type expression
Identifier: EMAPA:17712
Parent terms: is a forelimb joint primordium; part of shoulder mesenchyme
Aspect: anatomical structure

Genes expressed here (13):
- Egr1 (early growth response 1): (TS22, RNA in situ) PMID:2351070
- Stc1 (stanniocalcin 1): (TS22, RNA in situ) PMID:11691643; (TS22, immunohistochemistry) PMID:11691643
- Bin1 (bridging integrator 1): (TS23, RNA in situ) PMID:21267068
- Trps1 (transcriptional repressor GATA binding 1): (TS21, RNA in situ) PMID:18054290
- Osmr (oncostatin M receptor): (TS22, RNA in situ) PMID:12049776
- Rarg (retinoic acid receptor, gamma): (TS23, RNA in situ) PMID:21267068
- Matn1 (matrilin 1, cartilage matrix protein): (TS22, RNA in situ) PMID:8665920
- Pax1 (paired box 1): (TS22, RNA in situ) PMID:7607069
- Scx (scleraxis scleraxis bHLH transcription factor): (TS21, RNA in situ) PMID:12168674
- Hoxd9 (homeobox D9): (TS22, RNA in situ) PMID:2569970
- Dcx (doublecortin): (TS21, knock-in reporter) PMID:21162077
- Rtl3 (retrotransposon Gag like 3): (TS23, RNA in situ) PMID:21267068
- Gdf5 (growth differentiation factor 5): (TS21, RNA in situ) PMID:12606286; (TS21, RNA in situ) PMID:9012517; 1 more
